Transcription factor: Ccl5 (C-C motif chemokine ligand 5)
Organism: Mus musculus
Source: TFLink, small- and large-scale evidence

Targets (1361):
Pnrc2, Pih1d2, Mtdh, Dhrs11, Ifnar2, Rad54l2, Pgls, Rps20, Rbm6, Rbak, Usp21, Naa80, Rrp8, Uqcrc2, Supt4a, Ccdc34, Cdk9, Parp9, Rpl32, Zfp597, Mrps18a, Capza2, Evi2b, Efr3a, Akr1b1,
Pwwp2a, Taok1, Chmp3, Suz12, Pura, Ppp1r2, Selenoh, Pramel7, Eif6, Invs, Arid1a, Degs1, Tgfbrap1, Iqck, Tbpl1, Lrsam1, Psme1, Scarb2, Prkacb, Gm11168, Ccne2, Mrpl48, Dcun1d4, Brd10, Zfp672,
Sf3a3, Rps10, Mgat4b, Zfx, Psmc3, Tob1, Pafah1b1, Ublcp1, Hmmr, Med22, Mgme1, Ubap2l, Or4c106, Mrpl13, Brd7, Ca7, Agpat3, Znrf3, 2310061I04Rik, Troap, Catsper2, Tlk1, Eif4a1, Clhc1, Sphk2,
Vps13b, Tmem106b, Ak5, Apobec1, Nfu1, Atxn2l, Cnbd2, Rbm39, Lbhd1, Dmap1, Myo9a, Cdc37l1, Erap1, Spdye4b, Gmppb, Dennd3, Sppl3, Abitram, Adam17, Cept1, Camkmt, Vps9d1, Mmadhc, Orc6, Dyrk1a,
Ndufb2, Bola2, Galnt1, Trappc4, Dhps, Rsrc1, Cep44, Pdzd2, Zc3h18, Ciao1, Pigu, Ythdf1, Creld2, Homez, Dis3l, Xpnpep3, Ranbp1, Zmynd12, Epn1, Hmgb1, Gm5447, Atr, Nckap5l, Ilk, Gm21992,
Ppp1r14d, Erbin, Sgms1, Dtx3l, Dnajb4, Mtmr4, Ptpa, Mef2a, Tepsin, Tut4, Pimreg, Zzz3, Elac2, Cct3, Trim39, Cpeb3, Tnip1, Vrk2, Slc35h1, Golga5, Eif4enif1, Trmt1l, Usb1, Abcb6, Gm10718,
Senp6, Clspn, Rabl3, Stard7, Nup58, Supt7l, Acad10, Brd2, Prdm15, Dnaja1, Axin2, Tmem94, Bcar3, Ptp4a1, Gbp4, Rc3h2, Ddx27, Rnf123, Ubxn8, Setd1a, Polr2b, Gm10720, Btf3, Zdhhc16, Arl2bp,
Wdr70, Cnot2, Ubr1, Cox7c, Crk, Aebp2, Cmtr1, Dolk, Ruvbl1, Smpd4, Ankdd1b, Hsph1, Frg2f1, Pabpc1, Zfp689, Xrcc5, Zmynd8, Hoxc6, Haus8, Mapk14, Map1lc3b, Slx1b, Proser1, Pex5, Dusp28,
Scly, Cish, Smarcd1, Dph6, Zfp143, Faf1, Stam, Rps6ka1, Ddrgk1, Gm10715, Senp1, Nifk, Eif3c, Pmpcb, Uba6, Tbcd, Ndufs8, Ibtk, Mfap3, Ppa2, Fam227b, Poc1a, Bbof1, Tmbim6, Ankrd42,
Hdac4, Dcp2, Ppm1g, Zfp217, Oxsm, Brd3, Rgs22, Epc1, Kank1, Zmynd11, Rpl27, Nup42, Rnf44, Abl1, Cyb5a, Pomp, Xpo4, Banf1, Coasy, Nfkbid, Mrpl17, Trmt2a, Rcor1, Eef1akmt4, Aff4,
Vps37a, Ldha, Znrf2, Oser1, Rnf157, Dusp10, Tbce, Chkb, Ddx39b, Lrrfip2, Ctc1, N4bp2l1, Trp53inp2, Cdc25a, Pomgnt1, Swi5, Fam222a, Timm17a, Zranb1, Rbm5, Cdca2, Pcna, Nudt16, Gm42688, Alyref,
Ppid, Per1, Extl2, Cirsr, Ndufs7, Tfb2m, Trip4, Mpzl1, Apaf1, Nufip2, Etfdh, Rnft1, Rexo4, Mia2, Abhd16a, Dclre1a, Pdp1, Dync2h1, Tubgcp4, Ddx21, Actg1, Brwd1, Hjurp, Stat5b, Shpk,
Capn15, Ahi1, Rsl24d1, Zc3h7a, Oxa1l, Slc46a3, Recql5, Arl8a, Nudcd3, Tbca, Stk24, Dctn2, Ube2d3, Exoc6b, Luc7l2, Ints7, Tlk2, Elf2, Tsc22d2, Hspd1, Mrtfb, Mdh1b, Paxip1, Qtman, Hspa5,
Bap1, Sptlc3, Dpm2, Eif1a, Pcif1, Ep300, Zfp646, Hdac10, Dap3, Lpin2, Lmnb2, Triap1, Dhx30, Ngdn, Rps2, Ubtd2, Zfp691, Psmb4, Septin11, Phykpl, Oaf, Stap1, Zbtb37, Glo1, Ndufv1,
Dbr1, Far1, Fto, Sap30l, Zbtb8os, Trim44, Ppp1r18, Rad18, Polr1a, Ppp5c, Ift140, Cox20, Eif4g2, Cul3, Pnpla2, Rgp1, Nlrp6, Toe1, Dennd6a, Dcun1d1, Pphln1, Ap1m1, Rplp0, Zmynd19, Rpl35a,
Ankle2, Setd1b, Zbtb41, Hint2, Rab29, Dmac2l, Pdss1, Vamp2, Sp1, Coa7, Wfdc3, Wipf1, Sfi1, Ubc, Irgm1, Nbeal1, Fancm, Slc16a5, Aar2, Orai1, Cdkn2c, Rubcn, Dera, Tfrc, St7,
Casd1, Cd24a, Atf7ip, Zfyve28, Styxl1, Cyb5rl, Znhit3, Zmym5, Gpd2, Gpr19, Alg3, Kbtbd2, Cdk2ap2, Smarcc1, Ywhab, Gba2, Snx5, Pip4p1, Tex264, Slc16a1, S100pbp, Wbp2, Pfkfb2, Unc50, Tex14,
Or5b106, Tmprss11g, Dnlz, Trim27, Ube2f, Zfp24, Sys1, 4930507D05Rik, Sugct, Zdhhc24, Rhno1, Mrpl32, Erp44, Gm27029, Gtf2b, Crtc2, Tsacc, Agk, Zwilch, Pdia3, Rpl31, Utp3, Kat7, Ccna2, Cfap57,
Slain1, Gne, Bcl7c, Cd274, Trpm8, Drg2, Otub1, Lap3, Gm29427, Uhmk1, Adck2, Drc8, Tent4a, Ctns, Furin, Azin1, Slc7a11, Tmem170b, AW554918, Arsa, Gm12830, Ttc14, Arhgef4, Pex13, Map3k3,
Ppp1r11, Trak2, Ubl5, Espl1, Alg12, Trim46, Ric8a, Cdc27, Topbp1, Usp1, Stradb, Cluh, Rps27a, Gphn, Mrps2, Snx17, Marchf6, Pank2, Spata33, Zfp764l1, Qrich2, Nfyb, Ppig, Zfp386, Zbtb5,
Abhd14a, Defb25, Plcl2, Tmem168, Naa15, Tmem243, Arhgap26, Zfpl1, Rsbn1l, Tnrc6b, Drc3, Rassf1, Mtg2, Atp5pf, Rbck1, Ulk2, Bag5, Rnf103, Flvcr1, Fip1l1, Stt3a, Psme3, Smchd1, Ube3a, Ufl1,
Tm9sf4, Smarcal1, Sf3a2, Fbxo24, Ptger4, Mindy1, Uspl1, Arih1, Fbf1, Phb2, Zfp866, Brix1, Pgap2, Cspp1, Bmp7, Capza1, Pogz, Rprd2, Ammecr1l, Nrde2, Matr3, Uqcrh, Mrtfa, Msl2, Gabpb1,
Yaf2, Dido1, Capzb, Dnajc8, Yrdc, Psmb8, Crot, Rufy3, Tnip2, Tbc1d14, Bpgm, Anapc11, H2aj, Slc26a6, Kiz, Afg3l1, Zfp451, Myl4, Wdr77, Prkar1a, Tmco5a, Azi2, Rbbp6, Bcl2l12, Cacfd1,
Mvb12b, Arfrp1, Rps27l, Bbs12, Zfp668, Cdin1, Axin1, Ssbp2, Pdf, Aurka, Kmt5b, Katnal1, Utp14b, Fry, Cdkl2, Ahsa1, Mtarc2, Cit, Itgb1, Ranbp2, Abl2, Fitm2, Mfn1, Gnptg, Zfp12,
Nfs1, Cstb, Mgat5, Pik3ip1, Nr2f1, Slc4a1ap, Foxm1, Crls1, Coa5, Nup54, Caprin1, Bcl2l13, Tasor, Peli1, Rnf146, H1f0, Tmco1, Mdm4, Lrch4, Pcca, Prepl, Tmprss11f, Usp8, Abhd14b, Ivd,
Cd27, Dpm1, Zfp276, Bcap29, 1810049J17Rik, Ttc21b, Atp13a3, BC049762, Slc25a29, Ipo4, Cox6c, Cstf3, Rhot2, Tef, Dnajb6, Slc35c1, Srsf4, Sacm1l, Adar, Cul4a, Tor1a, Usp19, Zdhhc7, Gng10, Aldh7a1,
Hyal5, Slc25a19, Ndufa12, Trbj2-7, Creb3, Yipf4, Rpgrip1l, Crat, Tpgs2, Jtb, Rnf115, Rnf168, Cdca5, Ints5, Strn4, Ube2e2, Zfp777, Galnt3, Atrn, Ptcd2, Sephs1, Dlst, Rab43, Atad5, Psd4,
Hdgf, Hmgn2, Eif4g1, Gstp1, Herc1, Soat2, Vcp, Stk25, Exosc1, Zbtb7b, Hsp90aa1, Dram2, Stag2, Psmd3, Ptbp3, Cdc73, Cab39l, Nudt8, Kat2a, Zscan29, Supv3l1, Pdss2, Ccl25, Spout1, Akr1a1,
Cibar1, Tagln2, Irf1, Npm1, Rpl36a, Mospd3, Tstd2, Atxn7l3, Insig2, Ankrd40, Plekhj1, Ogfod2, Ebag9, Slc25a1, Wapl, Kdm4b, Rbbp4, Rbm4, Rfx1, Tln1, Ice2, Glra1, Evi5, Ccdc107, Atpsckmt,
Acad12, Arfgef1, Cetn4, Wac, Blzf1, Krit1, Dhrs1, Ncbp2as2, Atpaf2, Hdac7, Chmp6, Fam193a, Anapc13, Cbx5, Pdhb, Rpl5, Ndrg3, Lamtor3, Slc9a8, Mrpl52, Ralgapb, Atp5mk, Triobp, Vhl, Pprc1,
Sfswap, Dclk2, Dus2, Pex26, Abi2, Nxf1, Pnrc1, Sri, Rock1, Pcid2, Tet2, Tmem223, Mrpl12, Ndufab1, B4galt3, Gm9958, Dynll1, Srgap2, Grk5, Pradc1, Pkn2, Rptor, Trrap, Fbxo21, Mocs3,
Cntd1, Cep350, Glrx2, Gtf2e1, Gtpbp10, Acp6, Usp5, Irf3, Naa12, Nhlrc3, Dazap2, Rtl9, Noa1, Rab11fip2, Zc3h4, Terf2, Amfr, Naa60, Fbxo9, Rbpj, Nr2c2, Nit1, Prpf19, Fbxw4, Klf7,
Eef1a1, Maf1, Tcerg1, Cnot4, Fyttd1, Tfb1m, Stx16, Mrm1, Ipo13, Rpn1, Tmem268, Eif5, Tceanc2, Lamtor2, Bcas3, Ap3s2, Sharpin, Rab7, Nsfl1c, E2f1, Zfp62, Nat9, Zfc3h1, Mrpl49, Tfdp1,
Rragc, Kpna1, Slc39a10, Usp40, Mogs, Brap, Ywhaz, Fibp, Dnajc17, Tmem131l, Ccl5, Sp8, Cnst, Mre11a, Arid4a, Gsap, Ybey, Mars1, Fam98b, Scn8a, Ccnd3, Birc5, Rcbtb2, Dusp16, Als2,
Arfgap2, Bud31, Aip, Fmc1, Mark2, Armc8, Eif1, Eci2, Blcap, Cdk6, Rnaseh2c, Jag1, Kpna2, Nelfa, Alg9, Usp14, Pip4p2, Myo1c, Pcgf1, Mtbp, Scaf8, Retsat, Spcs1, Vipas39, Prdx6,
Zfp592, Ccdc47, Rpn2, Ddx1, Nmrk1, Wdr12, Sf1, Zfp639, Macroh2a1, Rnf4, Safb2, Slc35d1, Uck1, Mettl6, Commd3, Chac1, Sbf1, Pfdn5, 4931422A03Rik, Zgpat, Tomm7, Slmap, Pofut1, Emg1, Prkar1b,
Bphl, Vps4b, Vegfa, Rapgef1, Ttc4, Rhbdd3, Cwc22, Acsl1, Mta2, Rrp7a, Sp6, Zfp950, Pkmyt1, Ptp4a2, Ift52, Ndufaf8, Ckap5, Vamp1, Krt6b, Anapc5, Crem, Bora, Maml1, Gm20695, Hnrnph1,
Exoc3, Zfas1, Aamdc, Bag1, Atp2a2, Tiparp, Stk39, Tmed3, Acad11, Pole4, Srsf7, Actb, Prr13, Pomt1, Nfe2l1, Eif2a, Ociad1, Cbll1, Kin, Cramp1, Gm10643, Smim10l1, Pcmt1, Brd4, Sub1,
Mroh8, Gnl3l, Pcbd2, Ccdc73, Klc2, Ptges2, Psmb7, Vps54, Ubxn1, Hspa14, Zcchc9, Thap2, Nfe2l2, Stam2, Phf3, Cdnf, Lrrc41, Pus10, Amigo3, Ahsa2, Vgll4, Rhot1, Prpf39, Ei24, Ddx6,
Nfkb2, Mideas, Arl6ip6, S1pr1, Hirip3, Hexim2, Nudcd2, Ddx18, Tsr3, Gm10719, Spata31e2, Sec62, Nucleolin, Nme7, Elf1, Ramac, Api5, Rgl1, N4bp2, Stk38, Naa20, Ttpal, Dvl3, Ankib1, Acp2,
2010109A12Rik, Cebpg, Prpf4, Cand1, Pias3, Commd6, Rnf14, Foxj3, Zfp709, Trpc4ap, Hnrnpl, Slc2a1, Krcc1, Wdr26, Letm1, Ttc33, Ergic2, Gorasp2, Raly, Cep63, Zfp219, Ythdf2, Rpl26, Nt5c3b, Plekha4,
Ss18l1, Bag6, Mia3, Cenpk, Hnrnpa1, Smurf1, Thoc2, Ppp4r1, Hspa8, Mettl8, Znfx1, Wdr73, Ly75, Txndc5, Men1, Svil, Rpl9, Dusp5, Htr5a, Guf1, Cbx4, Kcmf1, Tecpr1, Ptcd1, Tpt1,
Set, Dynlrb1, Tanc1, Asb1, Ampd2, Samd13, Cd84, Lsm14a, Tmem147, Bzw1, Qtrt2, Polr3c, Elp5, Gm10717, Antxr2, Aatf, Ppie, Smim14, Hyal3, Ddx31, Edf1, Ylpm1, Tmed7, Spart, Gpx4,
Trim11, Sephs2, Slc15a4, 1110004F10Rik, Sdhaf2, Sh3bp5l, Omg, Zfp810, Dennd6b, Ucp2, Nusap1, Slc25a39, Ric1, Arhgap39, Slc39a9, Yy1, Ubqln4, Astn1, Elp1, Sun1, Ptges3l, Metap2, Snx13, Zfyve1, Ubl3,
Eif2b4, Ywhaq, Asns, Psma7, Fastk, Zkscan6, Dnajb14, Iqce, Rps19, Ttc39d, Myg1, Ostf1, Rsph3b, P2rx3, C6, Map3k10, Cul5, Spata13, Gm10722, Tmem63b, Abcc10, Xbp1, Gatad1, Cdca7l, Snrk,
Fasn, Ncbp2, Rpf1, Zfp593, Mt-Cyb, Cntn1, Vamp4, Gm3625, Dnmt3b, Dram1, Phtf1, Zmpste24, Iqcg, Aven, Tmem131, Fam133b, Gpr12, Ppwd1, Fbxo33, Eloc, Rpl21, L3mbtl2, Dhx35, Rfc3, Mrps7,
Rcc1, Usp46, Rad1, Entpd6, Higd1a, Sumo2, Tma16, Rpl6, Chic2, Gls, Recql4, Rps29, Srp68, Gm20715, Hsp90ab1, Bscl2, Fbxw11, Fbxo6, Tmem43, Iqch, Acox3, Kmt2e, Cgrrf1, Psmb9, Cdca3,
Psph, Cnnm3, Txnrd2, Kpna7, Zfp410, Ncstn, Scrt1, Mob1a, Egr1, Rpl18, Cpsf4, Zfp644, Jpt1, Crebzf, Tax1bp3, Thap12, Zfp568, Ift38, Mutyh, Tor1aip1, Hspb9, Abhd4, Psmd11, Agrp, Rpl7a,
Lrrc24, C8g, Mbd5, Lmo7, Phf7, Tmem59, Med27, Pttg1ip, Qrich1, Tpm3, Pfkfb4, Snap23, St7l, Nt5m, Rpl3, Etfa, Mesd, Oard1, Eif4a2, Rb1cc1, Nop56, Pabir1, Ece2, Mon1a, Cutc,
Ankrd17, Pds5a, Tcf12, Dcaf8, Ccnk, Rfc5, Atp6v0b, Ikbip, Exoc2, Rps14, Add1, Atp2c1, Ube2j2, Usf1, Adam9, Ybx1, Cbfa2t2, Trappc14, Atp8b2, Cga, Rnasel, Slc4a8, Zkscan17, Map2k2, Rpl12,
Gtf3a, Gucd1, Kctd9, Zfp523, Ints14, Slc9a1, Ica1l, B930094E09Rik, Nvl, Dnttip1, Mrpl37, Snrpa, Wbp11, Elmod3, Tigd5, Zswim1, Ppp2r3d, Foxp1, Gabpb2, Slc20a1, Sppl2b, Wrap53, Cyb5r4, Zfp746, Nudt19,
Syncrip, Cggbp1, Clec16a, Tmem115, Tatdn2, Ythdc1, Nudt3, St13, Cdk12, Rabggtb, Rbsn, Tesk1, Mrpl58, Slc7a1, Dsn1, Vps28, Xpo6, Trp53rkb, Tmed2, Rnf114, Paip1, Pdk1, Ankrd44, Ino80e, Rpp14,
Ptk2, Acaa1a, Pithd1, Usf2, Akap9, Vps35, Coa8, Asnsd1, Pan3, Ccnj, Srsf5, Ahcyl1, Npepl1, Ebna1bp2, Birc6, Fkbp4, Zwint, Pcbp3, Lias, Ube2k, Akirin2, Gm10762, Uvssa, Jarid2, Gosr2,
Plgrkt, Stoml2, Arfgap1, Inhca, Shmt1, Aco1, Prelid3b, Ppp2r5c, Mbd2, Tuba1c, Prmt5, Cnih4, Zfp263, Gga3, Trappc8, Cacng2, Cage1, Nsmaf, Mtnd1, Minpp1, Arl15, Ubb, Or8b47, Csnk1g2, Dpp9,
Eif4e2, Hspe1, Lpcat1, Insig1, Entpd7, Cd164, Chmp4b, Zfand5, Spopl, Man1a2, Ppm1a
